Disease: hereditary spastic paraplegia 3A
Species: Xenopus tropicalis
Database: Alliance of Genome Resources disease annotations
Description: A hereditary spastic paraplegia that is characterized by lower limb weakness and spasticity that is generally non-progressive or extremely slow and has material basis in mutation in the ATL1 gene on chromosome 14q22.
Identifier: DOID:0110791
Synonyms: autosomal dominant familial spastic paraplegia 1; autosomal dominant spastic paraplegia 3; autosomal dominant spastic paraplegia type 3; FSP1; spastic paraplegia 3; spastic paraplegia 3A
Parent terms: is a autosomal dominant disease; is a hereditary spastic paraplegia
Evidence codes: IEA electronic annotation

Associated genes (3):
- atl1 (atlastin GTPase 1): implicated via orthology, IEA based on ATL1 (Hsa), atl (Dme)
- atl2 (atlastin GTPase 2): implicated via orthology, IEA based on atl (Dme)
- atl3 (atlastin GTPase 3): implicated via orthology, IEA based on atl (Dme)
